Disease: vascular disease
Species: Xenopus tropicalis
Database: Alliance of Genome Resources disease annotations
Description: A cardiovascular system disease that primarily affects the blood vessels which includes the arteries, veins and capillaries that carry blood to and from the heart.
Identifier: DOID:178
Synonyms: vascular diseases; vascular disorder; vascular tissue disease
Parent terms: is a cardiovascular system disease
Child terms with annotated genes: artery disease (1388); ischemic colitis (3); thrombosis (92); STING-associated vasculopathy with onset in infancy (1); retinal vasculopathy with cerebral leukodystrophy (1); hereditary arterial and articular multiple calcification syndrome (10); anterior ischemic optic neuropathy (11); varicocele (9); capillary disease (26); retinal vascular disease (205); hepatic vascular disease (84); ischemia (1078); peripheral vascular disease (271); scimitar syndrome (2); vascular hemostatic disease (201); cerebrovascular disease (820); vasculitis (173); vein disease (82); Embolism and Thrombosis (101); Aneurysm (160); Reperfusion Injury (231); Angiomatosis (16); Veno-Occlusive Disease (32); Vascular Tissue Neoplasms (113); Myocardial Ischemia (545); vascular skin disease (174)
Further genes annotated only to more specific terms: 1890
Evidence codes: IEA electronic annotation

Associated genes (41):
- ace (angiotensin I converting enzyme): implicated via orthology, IEA based on Ace (Rno)
- adipoq (adiponectin, C1Q and collagen domain containing): marker via orthology, IEA based on ADIPOQ (Hsa)
- apoe (apolipoprotein E): marker via orthology, IEA based on Apoe (Rno)
- btg2 (BTG family member 2): marker via orthology, IEA based on Btg2 (Rno)
- ccr2 (chemokine (C-C motif) receptor 2): marker via orthology, IEA based on Ccr5 (Rno)
- cdc14a (cell division cycle 14A): implicated via orthology, IEA based on CDC14 (Sce)
- cdc14b (cell division cycle 14B): implicated via orthology, IEA based on CDC14 (Sce)
- col3a1 (collagen, type III, alpha 1 (Ehlers-Danlos syndrome type IV, autosomal dominant)): implicated via orthology, IEA based on COL3A1 (Hsa)
- col4a1 (collagen, type IV, alpha 1): implicated via orthology, IEA based on COL4A1 (Hsa)
- cpb2 (carboxypeptidase B2): marker via orthology, IEA based on CPB2 (Hsa)
- cps1 (carbamoyl-phosphate synthase 1): implicated via orthology, IEA based on CPS1 (Hsa)
- dll4 (delta-like 4): implicated via orthology, IEA based on Dll4 (Rno)
- edn2 (endothelin 2): marker via orthology, IEA based on EDN2 (Hsa)
- f12 (coagulation factor 12 (Hageman factor)): implicated via orthology, IEA based on F12 (Hsa)
- f2 (coagulation factor II, thrombin): implicated via orthology, IEA based on F2 (Hsa)
- f3 (coagulation factor III (thromboplastin, tissue factor)): marker via orthology, IEA based on F3 (Hsa)
- f5 (coagulation factor V (proaccelerin, labile factor)): implicated via orthology, IEA based on F5 (Hsa)
- f8 (coagulation factor 8): implicated via orthology, IEA based on F8 (Hsa)
- glo1 (glyoxalase 1): implicated via orthology, IEA based on GLO1 (Hsa)
- gsn (gelsolin): implicated via orthology, IEA based on GSN (Hsa)
- hrh3 (histamine receptor H3): implicated via orthology, IEA based on Hrh3 (Rno)
- id2 (inhibitor of DNA binding 2): marker via orthology, IEA based on Id2 (Rno)
- iqgap1 (IQ motif containing GTPase activating protein 1): marker via orthology, IEA based on Iqgap1 (Rno)
- LOC100497748 (thrombomodulin): implicated via orthology, IEA based on THBD (Hsa)
- mbl2 (mannose binding lectin 2): implicated via orthology, IEA based on MBL2 (Hsa)
- mhc2-dab (major histocompatibility complex, class II, DA beta): implicated via orthology, IEA based on HLA-DQB1 (Hsa)
- mmp1 (matrix metallopeptidase 1): implicated via orthology, IEA based on MMP1 (Hsa)
- mmp14 (matrix metallopeptidase 14): implicated via orthology, IEA based on MMP14 (Hsa)
- mmp2 (matrix metallopeptidase 2): implicated via orthology, IEA based on MMP2 (Hsa)
- mmp9.2 (matrix metallopeptidase 9 gene 2): marker via orthology, IEA based on MMP9 (Hsa) | implicated via orthology, IEA based on Mmp9 (Rno)
- nos3 (nitric oxide synthase 3): implicated via orthology, IEA based on NOS3 (Hsa)
- nox4 (NADPH oxidase 4): marker via orthology, IEA based on Nox4 (Rno)
- pdcd4 (programmed cell death 4): marker via orthology, IEA based on Pdcd4 (Rno)
- pecam1 (platelet and endothelial cell adhesion molecule 1): implicated via orthology, IEA based on Pecam1 (Rno)
- phactr1 (phosphatase and actin regulator 1): implicated via orthology, IEA based on PHACTR1 (Hsa)
- proc (protein C, inactivator of coagulation factors Va and VIIIa): implicated via orthology, IEA based on PROC (Hsa)
- proz (protein Z, vitamin K-dependent plasma glycoprotein): marker via orthology, IEA based on PROZ (Hsa)
- rapgef3 (Rap guanine nucleotide exchange factor 3): marker via orthology, IEA based on Rapgef3 (Rno)
- sell (selectin L): implicated via orthology, IEA based on Sell (Rno)
- thbd (thrombomodulin): implicated via orthology, IEA based on THBD (Hsa)
- timp1 (TIMP metallopeptidase inhibitor 1): marker via orthology, IEA based on Timp1 (Rno)
